# Neonatal intrahepatic cholestasis due to citrin deficiency

Organism: Homo sapiens
Source: Orphanet rare diseases and associated genes

A mild subtype of citrin deficiency characterized clinically by low birth weight, failure to thrive, transient intrahepatic cholestasis, multiple aminoacidemia, galactosemia, hypoproteinemia, hepatomegaly, decreased coagulation factors, hemolytic anemia, variable but mostly mild liver dysfunction, and hypoglycemia.

Associated genes (1):
- SLC25A13 (solute carrier family 25 member 13): disease-causing germline mutation(s), PMID:20301360

Identifier: ORPHA:247598
Parent terms: is a Citrin deficiency
